Pathway Commons Protein-Protein Interactions
Organism: Homo sapiens
Source: Harmonizome
Protein-protein interactions from low-throughput or high-throughput studies aggregated by Pathway Commons from the following databases: Reactome, NCI Pathways, PhosphoSite, HumanCyc, HPRD, PANTHER, DIP, BioGRID, IntAct, BIND, Transfac, MiRTarBase, Drugbank, Recon X, Comparative Toxicogenomics Database, and KEGG

MBOAT2: PLA2G4A
  membrane bound O-acyltransferase domain containing 2.  (NCBI Entrez Gene Database, 129642)
TSHZ3: APBB1, HTT, SOX2, UBC
  teashirt zinc finger homeobox 3.  (NCBI Entrez Gene Database, 57616)
SLFN12: JMJD6, SUV39H1, UBC
  schlafen family member 12.  (NCBI Entrez Gene Database, 55106)
PRADC1: DBH, UBC, XRN1
  protease-associated domain containing 1.  (NCBI Entrez Gene Database, 84279)
STOX1: GCLM, UBC
  storkhead box 1. The protein encoded by this gene may function as a DNA binding protein. Mutations in this gene are associated with pre-eclampsia/eclampsia 4 (PEE4). Alternatively spliced transcript variants encoding different isoforms have been found for this gene. [provided by RefSeq, Sep 2009] (NCBI Entrez Gene Database, 219736)
PLA2G4D: APP, ITPR1, ITPR2, ITPR3, MAPK1, MAPK3
  phospholipase A2, group IVD (cytosolic). The phospholipase A2 enzyme family, including PLA2G4D, catalyze the hydrolysis of glycerophospholipids at the sn-2 position and then liberate free fatty acids and lysophospholipids (Chiba et al., 2004 [PubMed 14709560]).[supplied by OMIM, Jun 2009] (NCBI Entrez Gene Database, 283748)
TMEM54: CDK2, HDAC1, PEX19, RARA, RBBP8
  transmembrane protein 54.  (NCBI Entrez Gene Database, 113452)
ZNF813: UBC
  zinc finger protein 813.  (NCBI Entrez Gene Database, 126017)
ABHD6: CKMT2, HNF4A, PCGF2, UBC
  abhydrolase domain containing 6.  (NCBI Entrez Gene Database, 57406)
PHYHIPL: PDE9A
  phytanoyl-CoA 2-hydroxylase interacting protein-like.  (NCBI Entrez Gene Database, 84457)
FAM86A: EEF2, FAM86B2, FAM86C1P, HSPA5, PRTFDC1, UBC
  eukaryotic elongation factor 2 lysine methyltransferase.  (NCBI Entrez Gene Database, 196483)
TMEM180: APP, ELAVL1, NRF1, UBC
  transmembrane protein 180.  (NCBI Entrez Gene Database, 79847)
ZNF322: APP, NRF1
  zinc finger protein 322. ZNF322A is a member of the zinc-finger transcription factor family and may regulate transcriptional activation in MAPK (see MAPK1; MIM 176948) signaling pathways (Li et al., 2004 [PubMed 15555580]).[supplied by OMIM, Mar 2008] (NCBI Entrez Gene Database, 79692)
ZNF589: HNF4A
  zinc finger protein 589.  (NCBI Entrez Gene Database, 51385)
ZNF584: LZTR1
  zinc finger protein 584.  (NCBI Entrez Gene Database, 201514)
TMEM255A: APP
  transmembrane protein 255A.  (NCBI Entrez Gene Database, 55026)
ZNF343: APP
  zinc finger protein 343.  (NCBI Entrez Gene Database, 79175)
SPTBN5: HRAS, KRAS, NRAS, SRC
  spectrin, beta, non-erythrocytic 5.  (NCBI Entrez Gene Database, 51332)
SLC35F5: ITGB1BP1, UBC
  solute carrier family 35, member F5.  (NCBI Entrez Gene Database, 80255)
TSPY2: APP, MAX, MYC, UBC
  testis specific protein, Y-linked 2.  (NCBI Entrez Gene Database, 64591)
TCTEX1D2: BRCA1, CSNK2B, GTF2F2, NRF1, PPP2CB, TK1
  Tctex1 domain containing 2.  (NCBI Entrez Gene Database, 255758)
RFPL4AL1: UBC
  ret finger protein-like 4A-like 1.  (NCBI Entrez Gene Database, 729974)
CUEDC1: IKBKG, LRRK2, NEDD4, NEDD4L, SMURF2, UBC
  CUE domain containing 1.  (NCBI Entrez Gene Database, 404093)
CCZ1B: APP, FYCO1, NOTCH1, UBC
  CCZ1 vacuolar protein trafficking and biogenesis associated homolog B (S. cerevisiae).  (NCBI Entrez Gene Database, 221960)
TMEM258: HNF4A, UBC
  transmembrane protein 258.  (NCBI Entrez Gene Database, 746)
IFT46: IFT88, UBC
  intraflagellar transport 46.  (NCBI Entrez Gene Database, 56912)
ZNF92: CREB1, STAT6, UBC
  zinc finger protein 92.  (NCBI Entrez Gene Database, 168374)
HINT3: APP, CEP57, NEDD8, SUMO1, UBC
  histidine triad nucleotide binding protein 3. Histidine triad proteins, such as HINT3, are nucleotide hydrolases and transferases that act on the alpha-phosphate of ribonucleotides (Brenner, 2002 [PubMed 12119013]).[supplied by OMIM, Mar 2008] (NCBI Entrez Gene Database, 135114)
TMEM101: ELAVL1, HNF4A, MAP4K1
  transmembrane protein 101.  (NCBI Entrez Gene Database, 84336)
TMEM98: RABEPK, TNNT1, UBC
  transmembrane protein 98. This gene encodes a transmembrane protein. A missense mutation in this gene result in Nanophthalmos 4 (NNO4). Alternatively spliced transcript variants encoding the same protein have been found for this gene. [provided by RefSeq, Sep 2014] (NCBI Entrez Gene Database, 26022)
